Organism: Rattus norvegicus
Source: Alliance of Genome Resources disease annotations
Evidence codes: IEA electronic annotation; IEP expression pattern

Associated genes (21):
- Ccn2 (cellular communication network factor 2): marker, IEP PMID:19381071
- Des (desmin): implicated via orthology, IEA based on DES (Hsa)
- Map2k3 (mitogen activated protein kinase kinase 3): implicated via orthology, IEA based on MAP2K3 (Hsa)
- Map2k6 (mitogen-activated protein kinase kinase 6): implicated via orthology, IEA based on MAP2K6 (Hsa)
- Myh13 (myosin heavy chain 13): implicated via orthology, IEA based on Mhc (Dme)
- Myh15 (myosin, heavy chain 15): implicated via orthology, IEA based on Mhc (Dme)
- Myh3 (myosin heavy chain 3): implicated via orthology, IEA based on Mhc (Dme)
- Myh4 (myosin heavy chain 4): implicated via orthology, IEA based on Mhc (Dme)
- Myh6 (myosin heavy chain 6): implicated via orthology, IEA based on Mhc (Dme)
- Myh7 (myosin heavy chain 7): implicated via orthology, IEA based on Mhc (Dme)
- Myh7b (myosin heavy chain 7B): implicated via orthology, IEA based on Mhc (Dme)
- Myl3 (myosin light chain 3): implicated via orthology, IEA based on MYL3 (Hsa)
- Mypn (myopalladin): implicated via orthology, IEA based on Mypn (Mmu)
- Prkcd (protein kinase C, delta): marker, IEP PMID:9458880
- Scd (stearoyl-CoA desaturase): implicated via orthology, IEA based on Desat1 (Dme)
- Scd2 (stearoyl-Coenzyme A desaturase 2): implicated via orthology, IEA based on Desat1 (Dme)
- Scd3 (stearoyl-coenzyme A desaturase 3): implicated via orthology, IEA based on Desat1 (Dme)
- Scd4 (stearoyl-coenzyme A desaturase 4): implicated via orthology, IEA based on Desat1 (Dme)
- Tnni3 (troponin I3, cardiac type): implicated via orthology, IEA based on TNNI3 (Hsa), Tnni3 (Mmu)
- Tnnt2 (troponin T2, cardiac type): implicated via orthology, IEA based on TNNT2 (Hsa)
- Wrn (WRN RecQ like helicase): marker via orthology, IEA based on WRN (Hsa)

Further genes annotated to more specific terms (7):
Uts2 Flnc Ccl2 Uts2r Ace Kif20a Vwf

Disease: restrictive cardiomyopathy
An intrinsic cardiomyopathy characterized by impaired ventricular filling, with normal or decreased diastolic volume of either or both ventricles typically resulting from increased stiffness of the myocardium.
Identifier: DOID:397
Synonyms: constrictive cardiomyopathy; primary restrictive cardiomyopathy; RCM; restrictive cardiomyopathies
Parent terms: is a intrinsic cardiomyopathy
Child terms with annotated genes: familial restrictive cardiomyopathy 6 (1); hypertrophic cardiomyopathy 26 (1); familial restrictive cardiomyopathy 1 (1); familial restrictive cardiomyopathy 3 (1); endomyocardial fibrosis (6)
